KCNA10 (Homo sapiens): relations recorded in curated interaction databases

KCNA10 interacts with ACOT1 (BioGRID) [PMID 33961781]; B3GALT6 (IntAct/BioGRID) [PMID 28514442, 33961781]; C1orf43 (IntAct/BioGRID) [PMID 28514442, 33961781]; CASP3 (IntAct/BioGRID) [PMID 28514442]; CHSY1 (IntAct/BioGRID) [PMID 28514442, 33961781]; CKAP4 (IntAct/BioGRID) [PMID 28514442]; DOLK (IntAct/BioGRID) [PMID 32296183]; EXTL2 (IntAct/BioGRID) [PMID 28514442, 33961781]; GAPDHS (IntAct/BioGRID) [PMID 28514442, 33961781]; GOLM1 (IntAct/BioGRID) [PMID 28514442, 33961781]; KCNA1 (IntAct/BioGRID) [PMID 32296183]; KCNAB2 (IntAct/BioGRID) [PMID 28514442, 33961781]; LEMD2 (IntAct/BioGRID) [PMID 28514442]; MAL (IntAct/BioGRID) [PMID 32296183]; MINDY1 (IntAct/BioGRID) [PMID 28514442, 33961781]; NAT14 (IntAct/BioGRID) [PMID 28514442, 33961781]; POMP (BioGRID/HPRD) [PMID 12060596]; RAD23A (BioGRID) [PMID 19292762]; REEP1 (IntAct/BioGRID) [PMID 28514442, 33961781]; REEP4 (IntAct/BioGRID) [PMID 28514442]; SGTA (IntAct/BioGRID) [PMID 32296183]; SLC12A9 (IntAct/BioGRID) [PMID 28514442, 33961781]; SLMAP (IntAct/BioGRID) [PMID 28514442, 33961781]; TMBIM6 (IntAct/BioGRID) [PMID 32296183].